# ETHYL METHANESULFONATE

Organism: Homo sapiens
Source: DSigDB
Evidence: PubChem bioassay activity

Targets (2):
- GNAI1 (G protein subunit alpha i1)
- RGS12 (regulator of G protein signaling 12)
